Disease: progressive supranuclear palsy
Species: Xenopus laevis
Database: Alliance of Genome Resources disease annotations
Description: A movement disease that is characterized by serious and progressive problems with control of gait and balance, along with complex eye movement and thinking problems. It involves gradual deterioration and death of specific volumes of the brain.
Identifier: DOID:678
Synonyms: Familial Progressive Supranuclear Palsy; Progressive Supranuclear Ophthalmoplegia; progressive supranuclear palsies; PSP; Richardson's Syndrome; Richardson Syndrome
Parent terms: is a movement disease; is a ophthalmoplegia; is a basal ganglia disease; is a tauopathy
Evidence codes: IEA electronic annotation

Associated genes (8):
- mapt.L (microtubule associated protein tau L homeolog): implicated via orthology, IEA based on MAPT (Hsa)
- map2k6.L (mitogen-activated protein kinase kinase 6 L homeolog): implicated via orthology, IEA based on MAP2K6 (Hsa)
- mapt.S (microtubule associated protein tau S homeolog): implicated via orthology, IEA based on MAPT (Hsa)
- tardbp.L (TAR DNA binding protein L homeolog): marker via orthology, IEA based on TARDBP (Hsa)
- ogg1.L (8-oxoguanine DNA glycosylase L homeolog): marker via orthology, IEA based on OGG1 (Hsa)
- tardbp.S (TAR DNA binding protein S homeolog): marker via orthology, IEA based on TARDBP (Hsa)
- sod1.L (superoxide dismutase 1 L homeolog): marker via orthology, IEA based on SOD1 (Hsa)
- sod1.S (superoxide dismutase 1 S homeolog): marker via orthology, IEA based on SOD1 (Hsa)
